Organism: Gallus gallus
Source: Gene Ontology annotations
Aspect: biological process
Evidence codes: IBA biological aspect of ancestor; IEA electronic annotation

Genes annotated directly (2):
- RBM33 (RNA binding motif protein 33): involved in, IEA
- TPR (translocated promoter region, nuclear basket protein): involved in, IEA

Genes annotated directly: involved in, IBA (9):
NUP188, RAE1, NUP214, POM121C, XPO5, NUP98, NUP62CL, NUP153, NUP155

Further genes annotated to more specific terms (40):
ALYREF, DDX19, DDX25, ENY2, FMR1, FYTTD1, FYTTD1L, GLE1, IWS1, LOC121112994, LOC422214, MCM3AP, NCBP1, NCBP3, NLRP1L, NUP107, NUP133, NUP160, NUP85, NUP88, NUP93, NXF1, NXT2, PCID2, PHAX,
RAN, RBM15B, SARNP, SHFM1, SRSF3, SSB, SURF6, THOC2, THOC3, THOC5, THOC7, XPO1, XPOT, YTHDC1, ZC3H11A

GO term: RNA export from nucleus
The directed movement of RNA from the nucleus to the cytoplasm.
Identifier: GO:0006405
Synonyms: RNA export from cell nucleus; RNA export out of nucleus; RNA transport from nucleus to cytoplasm; RNA-nucleus export
Parent terms: is a RNA transport; is a nuclear export
Child terms with annotated genes: mRNA export from nucleus (39); snRNA export from nucleus (2); tRNA export from nucleus (2); pre-miRNA export from nucleus (1)
